# PMC9827063-mmc2.xlsx-UP-aKGvsGln2 DOWN

Organism: Homo sapiens
Source: Enrichr library Rummagene signatures
Set type: gene sets mined from supplementary tables of open-access papers
Resource: https://rummagene.com/

Labelled up (307):
RFC2, TEDC1, TMEM71, SPC24, STMN1, PKN3, HOPX, CDC25C, CCNB1, KIF23, MCM2, PLK4, HMMR, CCBE1, MT2A, CDCA3, GINS2, H2AZ1, INSIG1, NUDT8, EZH2, CCNF, FANCA, PRIM1, KIF18A,
PLP2, PHYHIP, INPP5J, FANCD2, GLYCTK, ZWINT, POLA2, CKAP2L, CCDC15, GAS2L3, S100A10, ARL6IP1, HELLS, RNFT2, NRGN, CDT1, LMNB2, NCAPD2, TIMELESS, IVNS1ABP, RACGAP1, SMC2, RUMY2, DTYMK, IFIT1B,
SCD, SNRPA, TMPO, SGO2, FABP3, BUB1, UBE2T, LDLR, SYNE2, DIAPH3, MCM10, ASPM, UBE2C, KIF24, RUMY1, RAD51AP1, PIMREG, TOP2A, MAP2K6, ADAMTS15, ERCC6L, KIF22, BLM, DDIAS, TPX2,
SGO1, CENPH, PIGL, DEPDC1, TCF19, CKS2, MCUB, CENPK, NCAPG, BUB1B, DLGAP5, SEMA4B, DDX39A, PCLAF, CDKN3, DPYSL3, ARHGAP11A, PEG10, FANCI, CCNB2, RUMY3, ZNF880, CENPE, STIL, PLK1,
CDCA2, FUS, KIF4B, TK1, DNMT1, CEP55, MVK, TICRR, LMNB1, BIRC5, PCSK9, SUN2, NRM, MXD3, DTL, KNSTRN, SLC43A3, CKAP2, NDC80, PSMC3IP, CDCA8, MYBL2, MTHFD1, HASPIN, SHMT1,
SHCBP1, NUSAP1, DYNC2I2, KIFC1, FADS2, E2F8, TRIP13, CBR3, ANLN, LRRC17, CDC6, RAD51, RECQL4, KPNA2, APOBEC3G, MCM3, E2F2, VRK1, RNASEH2A, REXO5, ESPL1, POLE, EMC9, DHFR, CENPF,
BRCA1, CCDC34, CENPU, NUDT1, CDC25A, CCNA2, TTK, FASN, MT1X, NCAPG2, TRAIP, FANCE, SLC7A14, GINS3, CENPM, APOBEC3B, SKA1, FABP5P3, CENPW, XRCC3, RRM2, CDK1, MKI67, MELK, TMEM97,
CEP128, CHAF1B, SKA3, TROAP, SMC4, HAUS4, SPAG5, PTTG3P, KIF4A, PAFAH1B3, APOBEC3H, TUBA1C, FOXM1, MAOB, KIF20A, ASF1B, CDC20, CLSPN, WDR62, GMNN, HMGB3, PRR11, DPF3, APOBEC3F, SMIM10L1,
CKS1B, TFB1M, EXO1, MAMSTR, RRM1, DHFR2, MTFR2, KIF20B, C1QTNF2, KIF15, GPR85, CIP2A, NUF2, CENPN, PRC1, CDC45, MCM4, MCM6, CLGN, CIT, GINS1, PKMYT1, UBE2S, ANXA3, NR1D1,
PHF19, IQGAP3, POLD1, ENPP1, DEPDC1B, LIG1, PSRC1, CDCA5, KNTC1, ORC1, RFC3, POC1A, NCAPH, APOBEC3D, CDKN2C, ESCO2, ITPR3, CENPA, SPC25, WDR76, TUBA1B, SUV39H1, MCM5, SREBF1, MAD2L1,
ARHGEF39, OIP5, POLQ, KIF11, CHTF18, MCM7, KNL1, SAPCD2, IFIT1, PBK, NRIP3, PTTG2, CHAF1A, FANCG, RBL1, INCENP, H2AX, ITGA3, NEK2, ORC6, HAUS8, AURKB, HJURP, FABP5, SFXN2,
EME1, E2F1, NSD2, GTSE1, FOXRED2, APCDD1, TYMS, SYTL2, TMSB15A, GINS4, TACC3, UAP1L1, MND1, KIF2C, PTTG1, HMGB2, CENPI, CCDC18, RPL22L1, IL17RE, KIF14, FEN1, SLC25A10, RAD54L, ANP32E,
TMEM102, TBCE, RUMY4, FBXO5, EVI2A, CENPO, KIF18B

Study: PMC9827063
